H3K36me3 CD4+ CD25- CD45RA+ Naive Primary Cells
Homo sapiens, Enrichr library Epigenomics Roadmap HM ChIP-seq

Set type: genes marked by a histone modification in a cell type, from ChIP-seq
Resource: http://www.roadmapepigenomics.org/

Genes (67):
RAD54L2 ARF5 ZNF418 ECM1 LRRN4CL TMEM150A ZNF735 RCE1 TET3 ZNF506 MIR32 PCYT2 TIMM8B MIR30E UTP14C ZNF486 B3GALT4 TNRC6C STK40 LIME1 AGER ANKZF1 ZNF679 WDR83 MIR26B
MIR106B MIRLET7D ATG9A GNPTG ORMDL2 SARNP EIF4A1 MRPL18 GTF2H1 POLR2C BANF1 HUS1B CBX5 UTP14A USP21 ZNF722 TRMT5 MRPL13 DHRS1 MIR103A1 TCP1 PPP4C LAT CUL7 ABCF3
MTBP CASS4 MAN2B1 SDHD PCP2 USP20 SLC38A6 RNF40 APBA2 ELMO3 IMPDH2 SLC23A3 SON EIF1AD SNORA64 PIK3C2A GART
